steroid hormone binding
Macaca mulatta, Gene Ontology annotations

Binding to a steroid hormone.

Identifier: GO:1990239
Parent terms: is a steroid binding; is a hormone binding
Aspect: molecular function
Evidence codes: IEA electronic annotation; ISS sequence or structural similarity

Genes annotated directly (4):
- ATP1A1 (ATPase Na+/K+ transporting subunit alpha 1): enables, IEA
- GPER1 (G protein-coupled estrogen receptor 1): enables, IEA; ISS
- NR3C1 (nuclear receptor subfamily 3 group C member 1): enables, IEA
- SULT2B1 (sulfotransferase family 2B member 1): enables, IEA
